GO term: disulfide oxidoreductase activity
Species: Bos taurus
Database: Gene Ontology annotations
Description: Catalysis of the reaction: substrate with reduced sulfide groups = substrate with oxidized disulfide bonds.
Identifier: GO:0015036
Synonyms: disulphide oxidoreductase activity
Parent terms: is a oxidoreductase activity, acting on a sulfur group of donors
Child terms with annotated genes: protein-disulfide reductase activity (33); glutathione disulfide oxidoreductase activity (7); thiol oxidase activity (6)
Aspect: molecular function
Evidence codes: IBA biological aspect of ancestor; IEA electronic annotation; ISS sequence or structural similarity

Genes annotated directly (5):
- TMX2 (thioredoxin related transmembrane protein 2): enables, ISS; IBA; IEA
- DNAJC10 (DnaJ heat shock protein family (Hsp40) member C10): enables, IEA
- TMX1 (thioredoxin related transmembrane protein 1): enables, IBA; IEA
- TXNL1 (thioredoxin like 1): enables, IEA
- A0AAA9SI25: enables, IEA

Further genes annotated to more specific terms (37):
A0A3Q1MM96 A0A3Q1MRD2 CCS CHCHD4 CLIC1 COA6 COA7 E1B773 ERO1A ERO1B GFER GLRX GLRX2 GSR GSTO2 LOC101904371 LOC785216 NXN P4HB PDIA3 PDIA4 PDIA5 PDIA6 PGK1 QSOX1
QSOX2 SCO2 SELENOT TMX3 TXN TXN2 TXNDC12 TXNDC17 TXNDC5 TXNRD1 TXNRD2 TXNRD3
